Organism: Homo sapiens
Source: ChEA3 tissue library, circulatory
Content: genes co-expressed with the factor in samples of this tissue

Co-expressed genes (300):
LIN28A, TTYH1, MRLN, FOXL2NB, CNGB1, MFSD1P1, CRX, BCORP1, BNIPL, ALOX12P2, LIX1, RP11-123C21.2, SCN2B, PLA2G2D, C16orf54, CYP4F3, SIGLEC11, CYP1A2, FUT9, RP11-362F19.2, KCNRG, SLC15A1, CFAP97D1, NABP1, GVQW1,
FCRL2, ABCC13, MAS1, SPATA21, TMC4, ANKS4B, RP11-10O17.1, RSKR, AC010287.1, ZNF385C, CFP, ANKRD22, SDK2, NUCLEOLINP1, SNTG2, CHST12, AC005752.10, GPLD1, DUSP28, ARK2N, BAG4, CYP3A5, RD3, PCDHGA8, TMEM266,
GIPR, C1orf167, AC074141.3, PLA2G4D, MARVELD3, GOLGA6L7, OPRD1, ADGRF1, PAX1, LRRC37A, RPL7P41, RNF157, SLC22A11, SIAH3, PBOV1, CCDC162P, CCDC38, NLRP11, MLANA, NOS2P3, RP11-809N15.3, RP11-484L7.1, ACTL11P, RP11-111M22.2, CALM2P2,
ACSF3, VWA5B1, BSND, RADIL, KCNA7, ZNG1F, ZNF969P, DGKE, RNF223, AC110926.4, ST8SIA1, PIPOX, FAM3B, PRORY, RP11-694O4.1, RP11-762H8.2, EFCAB11, IBA57, TLR10, SLC24A4, ALPP, TTPA, ESR2, PMCHL2, GABRB2,
LURAP1, ZNF66, GARIN2, FABP7, DR1, KIAA1210, CA6, MYADML, MRO, OR7E59P, CLEC3A, CTD-2501B8.1, PRAM1, RUNDC3A, CA5A, CLUHP3, OR13I1P, NLRP8, TRIM72, SLC47A2, TNFRSF17, AC007040.11, AC093698.1, ZNF716, PSMD10P2,
ELAPOR1, ZBTB3, ACKR2, CDKL1, SEZ6, SRPK3, BSPRY, GRIA4, FGF8, CTD-2651B20.4, TOGARAM2, EFNA5, FRG2B, PSPN, YY1P1, SFI1, GOLGA6L1, ZSCAN4, PLA2G4B, RP11-64C12.3, DFFB, AC105339.1, RP11-11M20.2, MINAR2, CHDH,
ARL11, SAR1B, SERPINB10, RP11-146F11.2, PPP1R14D, SLC4A5, C12orf60, ZBP1, RP11-231P20.2, HSFY1, DUXAP7, TEDDM1, VIM2P, KRT17P6, VENTX, RPL7AP64, GRIP1, MTND5P21, CFAP251, CALN1, PIGFP1, RP11-777F6.3, RP11-207F8.1, RP3-399J4.4, ZNF492,
NPFFR1, PMCHL1, SLC7A10, AC000367.1, PPATP1, AC005086.2, RSPH14, RP11-290P14.2, GTF2IRD2P1, CTCFL, ZNF273, TPT1P2, RTP1, NPM1P26, ANKRD30BP2, RNFT1P2, NCCRP1, AGXT, RAET1E, GDI2P1, FRRS1L, ANKRD45, SLC25A45, CTD-2372A4.1, RPL5P6,
CTD-2349B8.1, GSTO2, RP11-574M7.2, EYA1, ZNF345, SLC30A8, SOX11, HMGN1P35, SRARP, MOBP, RP11-177B4.1, HNRNPCP1, KIF6, RP11-334A14.2, TPM4P1, CTD-2299E8.1, NANOG, AMER2, CEP43, SSR1P1, ATAD5, PCDHA9, PAQR8, RP5-994D16.11, KLHDC1,
ZNF284, RP4-701O16.5, ADAM5, DCAF4L1, ATF4P4, SKIDA1, CFAP68, SRGNP1, ZKSCAN3, SLC22A2, EML6, DNAH17, OR9K2, RPL32P3, ZC3H11B, RP3-499B10.3, OR1X1P, OR2E1P, RP11-142I2.1, BEND3, DMC1, IGHV1OR15-2, HMGN1P10, CST9LP1, LCE6A,
RP11-554D14.5, RP11-69A21.2, OR7E126P, CYP2B6, RPL21P135, TMPRSS11B, UBE2D4, KLLN, AC073065.3, AC003045.1, AC006133.3, AC012497.2, AC073987.2, BPY2, BPY2B, BPY2C, CA5AP1, CTB-14A14.1, CTD-2526A2.6, DEFB128, DUSP21, GPM6BP3, GSTA6P, IGLVV-66, LRRC34P1,
MARK2P12, MED15P4, MTCO2P25, MTND4LP10, MTND4P18, OR2AH1P, OR2T27, OR4A2P, OR4G4P, PIGPP4, RP1-32I10.11, RP1-37N7.6, RP11-113D6.9, RP11-159K7.1, RP11-169E6.3, RP11-268P4.2, RP11-419C19.1, RP11-432M8.17, RP11-536P16.8, RP11-655G22.2, RP11-775E10.1, RP11-983G14.2, RP13-34L8.7, RPSAP34, TBC1D3P4

Transcription factor: ZNF169 (zinc finger protein 169)
